Gene set: dorsal axial hypoblast
Species: Danio rerio
Database: FishEnrichr library Anatomy GeneRIF Predicted zscore
Set type: genes predicted for the term from their co-expression with genes already linked to it

Genes (51):
ism1, her1, cdx4, wls, etv4, vangl2, stm, rbmx, ddx39ab, her7, alcamb, irx7, dld, sfrp1a, gpc4, chrd, sall4, foxi1, tdgf1, fgf8a, noto, smarca4a, dvl2, amotl2a, bmp2b,
lamb1a, akap12b, foxa2, nom1, wnt5b, fzd7b, metap2b, tbxta, wnt8-2, ctcf, fgf3, yap1, smo, apela, frem1b, gsc, foxa3, tbx16, fbl, msgn1, sae1, snai1a, hdac1, hes3, ccnd1,
crabp2b
